Organism: Candidozyma auris
Source: Gene Ontology annotations
Aspect: cellular component
Evidence codes: IEA electronic annotation

Genes annotated directly: located in, IEA (54):
B9J08_001911, B9J08_004569, B9J08_003360, B9J08_001636, B9J08_001457, B9J08_005030, B9J08_000074, B9J08_002544, B9J08_001776, B9J08_002358, B9J08_005346, B9J08_002401, B9J08_000984, B9J08_003868, ELM1, B9J08_000485, FKS1, B9J08_000631, B9J08_002838, B9J08_004188, B9J08_000492, B9J08_002876, B9J08_002829, B9J08_000417, B9J08_005213,
B9J08_002432, B9J08_000384, HRR25, B9J08_004456, RAS1, B9J08_005564, B9J08_000444, B9J08_002414, B9J08_004233, B9J08_001780, B9J08_002203, B9J08_000131, B9J08_001868, B9J08_003883, B9J08_002053, B9J08_002322, CNB1, B9J08_004902, B9J08_001137, B9J08_001432, B9J08_000269, B9J08_002608, TAO3, B9J08_001463, B9J08_003241,
B9J08_005283, B9J08_000822, B9J08_005331, CNA1

Further genes annotated to more specific terms (33):
ACT1, B9J08_000288, B9J08_000354, B9J08_000473, B9J08_000510, B9J08_000561, B9J08_000587, B9J08_000735, B9J08_000748, B9J08_000790, B9J08_000881, B9J08_000945, B9J08_001230, B9J08_001311, B9J08_001340, B9J08_002109, B9J08_002223, B9J08_002323, B9J08_002611, B9J08_003220, B9J08_003359, B9J08_004116, B9J08_004138, B9J08_004339, B9J08_004653,
B9J08_004935, B9J08_004936, B9J08_005130, B9J08_005249, B9J08_005367, CDC10, RHO1, XOG1

GO term: cell division site
The eventual plane of cell division (also known as cell cleavage or cytokinesis) in a dividing cell. In Eukaryotes, the cleavage apparatus, composed of septin structures and the actomyosin contractile ring, forms along this plane, and the mitotic, or meiotic, spindle is aligned perpendicular to the division plane. In bacteria, the cell division site is generally located at mid-cell and is the site at which the cytoskeletal structure, the Z-ring, assembles.
Identifier: GO:0032153
Synonyms: cell division plane
Parent terms: is a cellular anatomical structure
Child terms with annotated genes: equatorial microtubule organizing center (2); division septum (21); actomyosin contractile ring (25); medial cortex (27); cleavage furrow (5); cleavage apparatus septin structure (5); medial membrane band (2)
